PD228656
Homo sapiens, Probes & Drugs

Targets (4):
- ALDH1A1 (aldehyde dehydrogenase 1 family member A1): biochemical pActivity 5.02
- HPGD (15-hydroxyprostaglandin dehydrogenase): biochemical pActivity 4.55
- HSD17B10 (hydroxysteroid 17-beta dehydrogenase 10): biochemical pActivity 4.5
- SMN1 (survival of motor neuron 1, telomeric): biochemical pActivity 8.0
